Organism: Homo sapiens
Source: miEAA, miRWalk GO mature

microRNAs (33):
- hsa-miR-29c-3p
- hsa-miR-302d-3p
- hsa-miR-296-3p
- hsa-miR-154-5p
- hsa-miR-19a-3p
- hsa-let-7e-5p
- hsa-miR-320a-3p
- hsa-miR-98-5p
- hsa-miR-130a-3p
- hsa-miR-222-3p
- hsa-miR-221-3p
- hsa-miR-372-3p
- hsa-miR-29a-3p
- hsa-let-7a-5p
- hsa-miR-519a-3p
- hsa-let-7c-5p
- hsa-miR-425-5p
- hsa-miR-18a-5p
- hsa-miR-423-5p
- hsa-miR-374a-5p
- hsa-miR-744-5p
- hsa-miR-26b-5p
- hsa-miR-103a-3p
- hsa-let-7d
- hsa-miR-215-5p
- hsa-miR-107
- hsa-miR-16-5p
- hsa-miR-125b-5p
- hsa-miR-192-5p
- hsa-miR-146a-5p
- hsa-let-7b-5p
- hsa-let-7d-5p
- hsa-miR-130b-3p

microRNA set: GO0021889 olfactory bulb interneuron differentiation
